Organism: Caenorhabditis elegans
Source: Gene Ontology annotations
Aspect: molecular function
Evidence codes: IBA biological aspect of ancestor; IDA direct assay; IEA electronic annotation; ISS sequence or structural similarity

Genes annotated directly (5):
- T16G12.6 (Exportin-T): enables, IEA; IBA
- tut-1: enables, IDA PMID:19145231; IEA; ISS; IBA
- xpo-3 (Exportin-T): enables, IEA; IBA
- eif-2gamma (protein-synthesizing GTPase): contributes to, IBA | enables, IEA
- elpc-1 (Elongator complex protein 1): enables, IBA; ISS PMID:19593383

Genes annotated directly: enables, IEA (10):
- dus-2 (DRBM domain-containing protein)
- ears-2 (Nondiscriminating glutamyl-tRNA synthetase EARS2, mitochondrial)
- fars-1 (phenylalanine--tRNA ligase)
- fars-2 (phenylalanine--tRNA ligase)
- iars-1 (Isoleucine--tRNA ligase, cytoplasmic)
- iars-2 (isoleucine--tRNA ligase)
- mars-1 (Methionine--tRNA ligase, cytoplasmic;tRNA-binding domain-containing protein)
- metl-1
- tut-2
- Y71F9AL.1

Genes annotated directly: enables, IBA (14):
alkb-8 C35D10.12 hpo-31 K03B4.1 kars-1 pstk-1 sars-1 sars-2 secs-1 trmt-10A trmt-10C.1 trmt-10C.2 Y48C3A.18 Y82E9BR.18

Complexes and other annotated entities (1):
- metl-1-wdr-4 tRNA (guanine-N(7)-)-methyltransferase: enables, ISS

GO term: tRNA binding
Binding to a transfer RNA.
Identifier: GO:0000049
Parent terms: is a RNA binding
